Organism: Homo sapiens
Source: DGIdb

Targets (22):
- NPPC (natriuretic peptide C): NCI
- SERPINE1 (serpin family E member 1): NCI
- THBS4 (thrombospondin 4): NCI
- DUSP1 (dual specificity phosphatase 1): NCI
- OXTR (oxytocin receptor): agonist; ChEMBL, GuideToPharmacology, TTD, TdgClinicalTrial
- CAMK2B (calcium/calmodulin dependent protein kinase II beta): NCI
- AVPR1B (arginine vasopressin receptor 1B): agonist; ChEMBL, GuideToPharmacology, TEND, TTD, TdgClinicalTrial
- HSPB1 (heat shock protein family B (small) member 1): NCI
- CYP3A4 (cytochrome P450 family 3 subfamily A member 4): NCI
- MAPK8 (mitogen-activated protein kinase 8): NCI
- BDNF (brain derived neurotrophic factor): NCI
- NR5A1 (nuclear receptor subfamily 5 group A member 1): NCI
- PRKD1 (protein kinase D1): NCI
- GCG (glucagon): NCI
- MAPK14 (mitogen-activated protein kinase 14): NCI
- AVPR2 (arginine vasopressin receptor 2): agonist; ChEMBL, GuideToPharmacology, TEND, TTD, TdgClinicalTrial
- BAX (BCL2 associated X, apoptosis regulator): NCI
- AVPR1A (arginine vasopressin receptor 1A): agonist; ChEMBL, GuideToPharmacology, TEND, TTD, TdgClinicalTrial
- OXT (oxytocin/neurophysin I prepropeptide): TEND
- E2F1 (E2F transcription factor 1): NCI
- TACR1 (tachykinin receptor 1): NCI
- ACE (angiotensin I converting enzyme): NCI

Compound: ARGIPRESSIN
